Organism: Homo sapiens
Source: miEAA, NPInter mature

microRNAs (14):
hsa-miR-593-3p hsa-miR-661 hsa-miR-1236-3p hsa-miR-511-5p hsa-miR-3196 hsa-miR-3180-3p hsa-miR-421 hsa-miR-637 hsa-miR-153-3p hsa-miR-892a hsa-miR-206 hsa-miR-210-3p hsa-miR-517b-3p hsa-miR-942-5p

microRNA set: DTX1
